Gene list: Prenatal-onset spinal muscular atrophy with congenital bone fractures ORPHA:486811
Species: Homo sapiens
Database: Enrichr library Orphanet Augmented 2021
Set type: genes associated with a disease
Resource: http://www.orphadata.org/

Genes (102):
AC093642 ADPRM ANAPC10 ASCC1 BLOC1S5 C3orf38 C8orf76 C9orf85 CCDC59 CD58 CDC26 CDC73 COMMD10 CUTC CYP20A1 DCLRE1C DDX59 DPH6 DUSP11 EAPP ECD EED ELP4 EXOSC1 FSAF1
GIN1 GTF2A2 GTF2B GTF2E1 GTPBP8 HARBI1 HELQ HUS1 IFT25 ING3 INTS12 ISY1 KATNA1 LIPT1 LLPH MBD4 MED31 MED4 MED6 MED7 METTL4 MITD1 MRPL22 MRPS10 MRPS18C
MRPS31 MTERF1 MTRF1 MYNN NCK1 NSMCE2 NSUN3 NUP37 PDCD10 PDCL3 PIGB POC5 PPP2R3C PRPF18 PSMA3 R3HCC1L RAD51B RARS2 RBM34 RBM7 RPAP3 RPP38 SARNP SEC22A SFR1
SLC4A1AP SMNDC1 SRFBP1 TAF12 TANK TATDN1 TEFM TFB1M THAP1 THAP6 TMEM267 TRIP4 TRMO TRNT1 TSG101 TSLIG1 TUBD1 TXNDC9 VPS26A WASHC3 XRCC4 ZCCHC10 ZCCHC4 ZMYM5 ZNF143
ZNF267 ZNG1B
